Organism: Rattus norvegicus
Source: Alliance of Genome Resources disease annotations
Further genes annotated only to more specific terms: 396
Evidence codes: IEA electronic annotation

Associated genes (5):
- Pgr (progesterone receptor): implicated via orthology, IEA based on PGR (Hsa)
- Flt1 (Fms related receptor tyrosine kinase 1): marker via orthology, IEA based on FLT1 (Hsa)
- Tert (telomerase reverse transcriptase): marker via orthology, IEA based on TERT (Hsa)
- Pdgfra (platelet derived growth factor receptor alpha): marker via orthology, IEA based on PDGFRA (Hsa)
- Nkx2-1 (NK2 homeobox 1): implicated via orthology, IEA based on NKX2-1 (Hsa)

Disease: uterine disease
A female reproductive system disease that is located in the uterus.
Identifier: DOID:345
Synonyms: uterine diseases
Parent terms: is a female reproductive system disease
Child terms with annotated genes: McKusick-Kaufman syndrome (1); endometritis (5); endometrial disease (211); adhesions of uterus (2); cervix disease (232); endometriosis of uterus (3); placenta disease (38); Uterine Neoplasms (365)
